Organism: Mus musculus
Source: Alliance of Genome Resources disease annotations
Evidence codes: IEA electronic annotation

Associated genes (6):
- Aspm (abnormal spindle microtubule assembly): implicated via orthology, IEA based on ASPM (Hsa)
- Cpap (centrosome assembly and centriole elongation protein): implicated via orthology, IEA based on CPAP (Hsa)
- Dync1i2 (dynein cytoplasmic 1 intermediate chain 2): implicated via orthology, IEA based on dync1i2a (Dre)
- Knl1 (kinetochore scaffold 1): implicated via orthology, IEA based on KNL1 (Hsa)
- Mcph1: implicated via orthology, IEA based on MCPH1 (Hsa)
- Wdr62 (WD repeat domain 62): implicated via orthology, IEA based on WDR62 (Hsa)

Further genes annotated to more specific terms (27):
Cdk4 Nup37 Mfsd2a Ncaph Zfp335 Copb2 Ncapd3 Ncapd2 Bub1 Ankle2 Pdcd6ip Cep135 Mapkbp1 Cenpe Tcp10a Tcp10b Trappc14 Phc1 Stil Cdk6 Sass6 Cdk5rap2 Cep152 Cit Tcp10c
Rrp7a Kif14

Disease: autosomal recessive primary microcephaly
A primary microcephaly characterized by microcephaly present at birth, where the brain is small but has normal architecture, and nonprogressive mental retardation that has material basis in an autosomal recessive mutation.
Identifier: DOID:0070296
Synonyms: MCPH; microcephalia vera; microcephaly vera; primary hereditary microcephaly; true microcephaly
Parent terms: is a autosomal recessive disease; is a primary microcephaly
Child terms with annotated genes: primary autosomal recessive microcephaly 20 (1); primary autosomal recessive microcephaly 21 (1); primary autosomal recessive microcephaly 22 (1); primary autosomal recessive microcephaly 23 (1); primary autosomal recessive microcephaly 24 (1); primary autosomal recessive microcephaly 25 (1); primary autosomal recessive microcephaly 28 (1); primary autosomal recessive microcephaly 29 (1); primary autosomal recessive microcephaly 30 (1); primary autosomal recessive microcephaly 31 (1); primary autosomal recessive microcephaly 15 (1); primary autosomal recessive microcephaly 7 (1); primary autosomal recessive microcephaly 14 (1); primary autosomal recessive microcephaly 5 (1); primary autosomal recessive microcephaly 19 (1); primary autosomal recessive microcephaly 8 (1); primary autosomal recessive microcephaly 13 (1); primary autosomal recessive microcephaly 12 (1); primary autosomal recessive microcephaly 1 (1); primary autosomal recessive microcephaly 3 (1); primary autosomal recessive microcephaly 11 (1); primary autosomal recessive microcephaly 17 (1); primary autosomal recessive microcephaly 16 (1); primary autosomal recessive microcephaly 6 (4); primary autosomal recessive microcephaly 4 (1); primary autosomal recessive microcephaly 9 (1); primary autosomal recessive microcephaly 2 with or without cortical malformations (2); primary autosomal recessive microcephaly 10 (1)
